Organism: Homo sapiens
Source: ChEA3 tissue library, circulatory
Content: genes co-expressed with the factor in samples of this tissue

Co-expressed genes (300):
PIGN, TMED2, ASB7, SEC23A, AL109923.1, ZFYVE9, UGGT1, SLC9D1, VPS41, ADAM9, ZBTB6, AC096949.1, SLC39A9, ZSCAN20, BBS10, GJA1, ATP7A, NECTIN3, ITGAV, MED23, PCDHGB4, EIF2S3, SEL1L, ZNF772, PDP1,
SLC25A51, ASCC3, ERLIN2, FAN1, ADAMTS6, RPS6KC1, DNAJC14, SLC4A7, HEATR5A, SAR1A, IFT70A, EDEM3, ATRN, ZNF132, STAM2, ANKIB1, TMEM184C, TMX2P1, KLHL12, ZNF518B, CYP2U1, CALHM5, NBAS, POMK, STT3B,
ATG16L1, TTC5, ZNF112, ACBD3, MAN2A1, HDLBP, RBM45, EDA2R, MSANTD4, DHX32, ATP11C, TK2, AC008522.1, MFAP3, BBS12, ARSJ, NSFP1, GOLGA3, KLHL9, RNF170, RETREG3, AC090094.1, TP53BP1, FZD6, BECN1,
ELP3, COPB2, NUDT11, MFN1, ZSCAN29, PTPRK, ITGB1, WDR47, ERCC6, TYW1, ZNF614, FAM114A1, TRAK2, SLC30A5, ZMPSTE24, BIVM-ERCC5, SGMS2, ZIK1, ATP6V1A, RP11-113D6.10, FKBP9, EMC1, RTCA, DSEL, STT3A,
B3GLCT, SKIC3, RP11-1070B7.3, CPS1, ZNF623, GPRASP2, ELMOD2, ZSCAN23, GPR180, MTMR4, TRIM37, CTD-2331H12.8, P4HA1, ALS2, HBS1L, FRMD6, SIX4, RP11-244H3.4, RYK, MPZL1, ZNF501, TMED7, GBE1, RASSF8, SLC30A6,
HECTD1, XPOT, LAMC1, CLCC1, SLC35B4, SOCS6, ERO1A, SLC30A9, CTTN, TMTC3, SLC2A3P1, FBXW11, RPGRIP1L, MGAT2, ZNF805, IFT70B, DDB1, IARS1, COPA, SLC39A10, MAN1A2, ANKRD13C, RAB23, RGPD8, SMURF2,
CEP120, ATL3, CSNK1G3, EXOC4, ZNF841, WDFY1, SLC9A6, ENTPD7, TMED10, TRPC1, PARG, GNPTAB, FASTKD2, TRUB1, LETM1, MINPP1, PEX13, CDK8, PANX1, ANKRD50, PAFAH1B2, STXBP5, PAQR3, ATMIN, TMTC4,
HSPA13, ATP10D, EXT2, ZNF343, COPB1, GTF2E2, MKRN2, SCAMP1, WDCP, MYO1E, RPN1, FANCF, TNKS, ELP1, TBC1D19, EFL1, TM9SF2, PLOD2, SLC35F5, TM9SF3, FSBP, TRAPPC11, WDR35, PCYT1A, PMS2,
MEIS1, CUL4A, ALDH18A1, RAB3GAP1, SLC9A7, HLCS, ITGA2, SLC25A43, KDM5B, KLHL11, DPY19L1, POLR3D, MB21D2, ZBED8, CAND1, PSEN1, RP11-432B6.3, TCP11L1, MOCS3, PIGK, SLC15A4, CHSY3, GOPC, TRIM35, HK1,
EXD2, MGA, CPD, INTS2, KLHL42, TVP23B, DDAH1, BBS7, TRIM16, GNS, RNF14, SETD7, OR2C3, ANKRD27, PTGFRN, LARS1, ULK2, UBE3B, BCAT1, CDK14, ELOVL4, PLA2R1, ARL6, TCEAL7, CMTR2,
ATP1B1P1, AC092835.2, LMAN1, RP11-98J23.2, DNAJC16, ZFP62, FAM234B, TCFL5, ARB2A, SUSD1, RPEP1, AGA, AMOTL1, PRPF18, ZNF616, ZNF322, ZDHHC2, SPTLC1, AC026348.1, RP11-613M10.8, CRK, LMBRD2, JAM3, UBA6, LRP6,
NEDD1, WDR11, COG6, SLC16A4, FBXO21, FUT8, CHD6, UBE2Q2, GALNT4, LCA5, ABCD3, UGDH, IFT172, NUTF2P5, JRKL, MEX3C, CSNK2A1, DCTN5, CDYL, RP11-541M12.3, TBC1D23, ZFX, ZNF252P, WDR43, ADO

Transcription factor: ZNF229 (zinc finger protein 229)
